Gene set: atp1b1
Organism: Homo sapiens
Source: Harmonizome dataset GeneRIF Biological Term Annotations
Set type: biological term
Association: gene-biological term associations from literature-supported statements describing functions of genes
Measurement: association by literature curation
ATPase, Na+/K+ transporting, beta 1 polypeptide. The protein encoded by this gene belongs to the family of Na+/K+ and H+/K+ ATPases beta chain proteins, and to the subfamily of Na+/K+ -ATPases. Na+/K+ -ATPase is an integral membrane protein responsible for establishing and maintaining the electrochemical gradients of Na and K ions across the plasma membrane. These gradients are essential for osmoregulation, for sodium-coupled transport of a variety of organic and inorganic molecules, and for electrical excitability of nerve and muscle. This enzyme is composed of two subunits, a large catalytic subunit (alpha) and a smaller glycoprotein subunit (beta). The beta subunit regulates, through assembly of alpha/beta heterodimers, the number of sodium pumps transported to the plasma membrane. The glycoprotein subunit of Na+/K+ -ATPase is encoded by multiple genes. This gene encodes a beta 1 subunit. Alternatively spliced transcript variants encoding different isoforms have been described, but their biological validity is not known. [provided by RefSeq, Mar 2010] (NCBI Entrez Gene Database, 481)

Genes (6):
ATP1A1, ATP1B1, MLC1, NRF1, RGS5, SELE
